Disease: acne
Species: Mus musculus
Database: Alliance of Genome Resources disease annotations
Description: A sebaceous gland disease characterized by areas of blackheads, whiteheads, pimples, greasy skin, and possibly scarring.
Identifier: DOID:6543
Synonyms: acne varioliformis; acne vulgaris; frontalis acne
Parent terms: is a Acneiform Eruptions; is a sebaceous gland disease
Child terms with annotated genes: PAPA syndrome (1)
Evidence codes: IEA electronic annotation

Associated genes (9):
- Tnfrsf1b (tumor necrosis factor receptor superfamily, member 1b): implicated via orthology, IEA based on TNFRSF1B (Hsa)
- Tlr4 (toll-like receptor 4): implicated via orthology, IEA based on TLR4 (Hsa)
- Cat (catalase): marker via orthology, IEA based on CAT (Hsa)
- Igf1 (insulin-like growth factor 1): implicated via orthology, IEA based on IGF1 (Hsa)
- Il4ra (interleukin 4 receptor, alpha): implicated via orthology, IEA based on IL4R (Hsa)
- Tlr2 (toll-like receptor 2): marker via orthology, IEA based on TLR2 (Hsa) | implicated via orthology, IEA based on TLR2 (Hsa)
- Tnfrsf1a (tumor necrosis factor receptor superfamily, member 1a): implicated via orthology, IEA based on TNFRSF1A (Hsa)
- Il17a (interleukin 17A): marker via orthology, IEA based on IL17A (Hsa)
- Tnf (tumor necrosis factor): implicated via orthology, IEA based on TNF (Hsa)

Further genes annotated to more specific terms (1):
- Pstpip1 (proline-serine-threonine phosphatase-interacting protein 1)
